JOSD2 (Homo sapiens): relations recorded in MSigDB transcription factor motif sets

JOSD2 has its expression controlled by AR; ELK1; GATA1; GCM1; MEF2A; PAX3; PAX4; PITX2; RFX1; SP3; TFAP2A; TFAP2C.